microRNA set: EIF5A2
Species: Homo sapiens
Database: miEAA, miRTarBase mature

microRNAs (74):
- hsa-miR-106b-5p
- hsa-miR-125b-5p
- hsa-miR-1264
- hsa-miR-1266-3p
- hsa-miR-1268a
- hsa-miR-1268b
- hsa-miR-128-3p
- hsa-miR-138-2-3p
- hsa-miR-144-3p
- hsa-miR-17-5p
- hsa-miR-20a-5p
- hsa-miR-20b-5p
- hsa-miR-216a-3p
- hsa-miR-25-3p
- hsa-miR-26b-3p
- hsa-miR-27a-3p
- hsa-miR-27b-3p
- hsa-miR-30b-5p
- hsa-miR-3150b-3p
- hsa-miR-3163
- hsa-miR-3173-3p
- hsa-miR-32-5p
- hsa-miR-329-5p
- hsa-miR-3622b-5p
- hsa-miR-363-3p
- hsa-miR-3662
- hsa-miR-367-3p
- hsa-miR-3681-3p
- hsa-miR-412-3p
- hsa-miR-4263
- hsa-miR-4428
- hsa-miR-4464
- hsa-miR-4477b
- hsa-miR-4486
- hsa-miR-4521
- hsa-miR-4537
- hsa-miR-4637
- hsa-miR-4731-3p
- hsa-miR-4748
- hsa-miR-4777-3p
- hsa-miR-4784
- hsa-miR-4793-3p
- hsa-miR-4799-5p
- hsa-miR-4801
- hsa-miR-495-3p
- hsa-miR-500a-3p
- hsa-miR-508-5p
- hsa-miR-513a-5p
- hsa-miR-5186
- hsa-miR-519d-3p
- hsa-miR-548n
- hsa-miR-551b-5p
- hsa-miR-562
- hsa-miR-5688
- hsa-miR-5692a
- hsa-miR-578
- hsa-miR-585-3p
- hsa-miR-606
- hsa-miR-6512-3p
- hsa-miR-6720-5p
- hsa-miR-6754-3p
- hsa-miR-6831-3p
- hsa-miR-6837-3p
- hsa-miR-6891-5p
- hsa-miR-7-5p
- hsa-miR-765
- hsa-miR-766-3p
- hsa-miR-767-5p
- hsa-miR-7703
- hsa-miR-7856-5p
- hsa-miR-9-5p
- hsa-miR-92a-3p
- hsa-miR-92b-3p
- hsa-miR-93-5p
